# external spiral sulcus

Organism: Mus musculus
Source: Alliance of Genome Resources curated wild-type expression
Aspect: anatomical structure

Genes expressed here (17):
- Adgra3 (adhesion G protein-coupled receptor A3): (TS27, knock-in reporter) PMID:34395423; (TS26, knock-in reporter) PMID:34395423; 2 more
- Boc (BOC cell adhesion associated, oncogene regulated): (TS27, RNA in situ) PMID:29139542
- Ca13 (carbonic anhydrase 13): (TS27, RNA in situ) PMID:23233153; (TS28, RNA in situ) PMID:23233153
- Cdon (cell adhesion associated, oncogene regulated): (TS27, RNA in situ) PMID:29139542
- Diaph2 (diaphanous related formin 2): (TS28, immunohistochemistry) PMID:36689403
- Gab1 (growth factor receptor bound protein 2-associated protein 1): (TS27, knock-in reporter) PMID:29408807
- Gas1 (growth arrest specific 1): (TS27, RNA in situ) PMID:29139542
- Gjb2 (gap junction protein, beta 2): (TS27, immunohistochemistry) PMID:10751667
- Mettl13 (methyltransferase 13, eEF1A lysine and N-terminal methyltransferase): (TS28, RNA in situ) PMID:29408807
- Msi1 (musashi RNA-binding protein 1): (TS28, immunohistochemistry) PMID:15076722; (TS27, immunohistochemistry) PMID:15076722
- Otol1 (otolin 1): (TS27, immunohistochemistry) PMID:20856818; (TS26, immunohistochemistry) PMID:20856818
- Panx1 (pannexin 1): (TS28, immunohistochemistry) PMID:18695503
- Septin7 (septin 7): (TS28, immunohistochemistry) PMID:22575789
- Slc16a10 (solute carrier family 16 (monocarboxylic acid transporters), member 10): (TS27, RNA in situ) PMID:21878515; (TS28, RNA in situ) PMID:21878515
- Slc26a4 (solute carrier family 26, member 4): (TS27, immunohistochemistry) PMID:31695761
- Tmprss3 (transmembrane protease, serine 3): (TS28, RNA in situ) PMID:37663645
- Trpc3 (transient receptor potential cation channel, subfamily C, member 3): (TS28, immunohistochemistry) PMID:20229053

Identifier: EMAPA:35332
Parent terms: part of spiral sulcus
